Set: Top 500 up genes for SARS-CoV-2 infection in Rhesus macaques at Group 1 dose in PBMCs at 10 DPI from GSE156701
Species: Homo sapiens
Database: Enrichr library COVID-19 Related Gene Sets 2021
Study: GSE156701
Set type: gene sets from coronavirus studies: infection signatures, host interactors and screen hits
Resource: https://maayanlab.cloud/covid19/

Genes (458):
TATDN3, DPEP1, RPL41, THUMPD2, MOB2, MRPL11, RPL6, FKBP8, RECK, DNAJC11, RILP, LSM12, TPM1, POLR1D, SLC25A11, CA2, KIF15, UROS, PFDN5, TPT1, MAF1, KIAA0930, PITHD1, RSL24D1, BNIP3L,
KLRC3, SLC2A1, ADAP2, CLK3, RNF11, HPD, SERPINB6, LYRM9, ARHGAP35, CLPB, STRADB, PRG3, CHCHD1, SVOPL, MYL4, KTN1, NENF, ANKRD9, NIPSNAP3A, PKIG, SLC35D2, NFXL1, TSSK3, MPC2, BSDC1,
SLC6A9, MRAS, TMEM255A, BACE2, MGST3, SKP1, SPTA1, MRPL23, RPS20, LEO1, FOXO3, THBD, DCUN1D2, SLC4A1, ATOSB, SRP14, TRIM44, ZMYM4, FHDC1, LTF, CCDC88C, SSBP3, HMGN1, NUDT1, NDUFS4,
TMOD1, MYO1D, SLC25A39, PNPLA2, POLL, MPST, PLAC8, MXI1, TESC, HINT1, DDX59, ABCD3, BPGM, SLC16A1, ASCC2, PRDX6, ALOX15, POC1B, PPP1CB, BPI, EBPL, GPR146, HMBS, MAP2K3, TST,
ICAM4, HIPK1, ARHGAP21, DTX4, GNG11, KLHL11, SLC18A2, GZMA, GMFB, CD52, ANKRD6, RPL27A, SRXN1, PPP2R5B, PDGFD, XK, DNASE2, PCBP2, PPM1A, CHIT1, TNNT2, GLRX5, CCDC15, WWC3, EEF1A1,
UBXN6, RPL38, AIMP1, BRI3, RNF10, PAOX, DAP, ST6GALNAC4, IFRD2, GPR160, TMEM183A, WDR83OS, ZNF629, MXD4, TTC28, SMAP1, MED28, RAB13, DCUN1D1, IFT20, MZT2B, RPS17, ALAS2, DDB1, LY6G6D,
GID8, PEX2, RPLP1, CA4, LAMA3, DNAJC1, CDC34, RPS29, UBALD1, FADS1, COX6A1, NDUFB2, RPLP0, RHOU, CCL3L3, ISCA1, USP24, DCAF8, DEFB1, CLU, ALDH1L1, UBL5, ENPP4, IGLL1, OLFM4,
SDC2, PSMD4, ZER1, CENPV, SLC5A10, CD55, GUCD1, HBB, RPS6, THRSP, ICA1, MKRN1, STOM, GYS1, XPO7, NOSTRIN, RPL4, GUCY2C, PTGR1, ABCA6, DEFA1, CDK8, FXN, CREG1, SLC25A37,
MSRB2, PLCL2, CMPK2, AUH, CTNNAL1, SLC43A1, DSC3, NECAP2, GMPR, RPS27L, PAQR9, CCS, APOBEC3H, KANK2, GCLC, TUBB2B, PRR5, GPX1, BSCL2, MAPK12, NCOA4, GRINA, FTL, WDR45, PIP4K2A,
ZNF502, PSMD9, RPL9, UBB, RNPEP, SELENBP1, SNCA, DES, MS4A6E, TCN1, HDAC11, ZNF596, S100A12, PBX1, JOSD2, MRPL13, TMPRSS9, RPS27, NDUFA2, TUBA4A, ADD2, IFI27L2, VCF1, DBI, R3HDM4,
FBXO9, GSTO2, HYAL3, UBE2J2, TOX2, RPF1, PTDSS2, TBC1D24, RANBP10, PRDX2, COX7A1, MYL6, STX2, KLRC1, ADIPOR1, COX6C, NUS1, S100P, ELANE, EPOR, AVPR2, CEBPE, CDKN2C, SVIP, BLVRB,
RBX1, HBM, TUBB2A, KLF1, RPS23, HEBP1, ZMAT2, DCAF12, BAX, PRG2, OST4, RPS7, GPX4, SPECC1, EIF3H, RPSA, TNS1, BOLA3, MRPL53, SLC25A15, S100A8, FUBP3, RPL11, GATA1, GSTO1,
PHPT1, ALOX12, UBAC1, FECH, BSG, FIS1, MARK3, S100A16, UROD, CYP4V2, CLPX, RNASE4, GFRA3, TM7SF2, WBP2, SPTB, RPS14, PHOSPHO1, USP54, IFIT1B, CARHSP1, DEFA3, EPB41, PON2, ANP32E,
MPP2, USP40, ACSL6, PRTN3, TFR2, PTPMT1, ACER2, LARP1, TRIM58, NEDD4L, RNF123, NSMCE2, AP2M1, WIPI1, ZMYND10, STK11, GADD45A, RPL23, NUDT7, ADAT1, ABCB10, CNOT6, TLN2, COXFA4, ZNF792,
RBM38, BCL2L1, EPB42, BLOC1S1, PSEN2, CSDE1, MRPS28, SLC7A5, TMCC2, FHL2, IGF2BP2, SYTL4, MCM2, RMND5A, UBE2O, BABAM1, MYOM1, RANBP6, ANO2, MPP1, SERF2, SPIN1, TMSB15B, TGM2, ZRANB3,
ZNF19, BLM, PGA4, AAGAB, SLC25A42, ROMO1, NIT2, GYPC, TXNDC9, TPGS1, TFRC, CLC, CALM3, LYZ, TPX2, C1QTNF6, SNX6, COX17, KAT2B, NOSIP, VPS29, HAGH, PSMF1, GPC4, TMEM9B,
CRBN, HEY1, ZNF880, PC, MYL12B, PCNP, SESN3, MEA1, DOK6, ZFPL1, RPS15A, GCFC2, MT1E, RETN, SCIN, RPS3A, EML2, RIOK3, NFIX, TXN, MIMS2, RWDD3, CTSG, JAKMIP1, BEND7,
CHMP4B, NEIL2, TRAK2, GRAP2, GCLM, E2F2, QTGAL, AHSP, TSTD2, SLC14A1, ALAD, CRISP3, BRCA2, ILF3, ABHD4, AZU1, TRAPPC2L, FBXW2, RPL32, GZMK, ERICH1, RPL26, CCNDBP1, PPY, MPO,
SERPINF1, RPL7, GPNMB, EEF1D, RPS25, KNTC1, F8A1, AMFR
